Organism: Homo sapiens
Source: Probes & Drugs

Targets (7):
- EPHX1 (epoxide hydrolase 1): biochemical pActivity 5.79
- RORC (RAR related orphan receptor C): biochemical pActivity 4.58
- RAB9A (RAB9A, member RAS oncogene family): biochemical pActivity 5.6
- NPSR1 (neuropeptide S receptor 1): biochemical pActivity 4.6
- TGR: biochemical pActivity 5.35
- NPC1 (NPC intracellular cholesterol transporter 1): biochemical pActivity 5.5
- ALDH1A1 (aldehyde dehydrogenase 1 family member A1): biochemical pActivity 4.82

Compound: PD233483
